Organism: Homo sapiens
Source: SynGO expert annotations, shown on human orthologs

Genes annotated directly (2):
- ANP32E (acidic nuclear phosphoprotein 32 family member E): (Intact tissue, Antibody, Electron Microscopy) PMID 16420440
- MKLN1 (muskelin 1): (Intact tissue, Antibody, Electron Microscopy) PMID 21482357

Further genes annotated to more specific terms (1):
SNX1

Synaptic term: postsynaptic endosome membrane
Identifier: GO:0098895
Parent terms: under postsynaptic endosome
Child terms with annotated genes: extrinsic component of postsynaptic endosome membrane (1)
